maternally-inherited progressive external ophthalmoplegia
Homo sapiens, GenCC gene-disease validity submissions

Identifier: MONDO:0019016

Genes (3):
- MT-TL2 (mitochondrially encoded tRNA leucine 2 (CUN)): supportive (mitochondrial, Orphanet) PMID:23696415
- MT-TN (mitochondrially encoded tRNA asparagine): supportive (mitochondrial, Orphanet) PMID:23696415
- MT-TS1 (mitochondrially encoded tRNA serine 1 (UCN)): supportive (mitochondrial, Orphanet) PMID:23696415
